Pyruvate metabolism and Citric Acid (TCA) cycle
Homo sapiens, miEAA, miRPathDB Reactome mature

microRNAs (2):
- hsa-miR-503-3p
- hsa-miR-615-3p
